Transcription factor: ZNF649 (zinc finger protein 649)
Species: Homo sapiens
Database: ChEA3 tissue library, endocrine glands
Content: genes co-expressed with the factor in samples of this tissue

Co-expressed genes (300):
ZNF441, BRAF, MFAP3, ARHGAP5, ZNF136, ZBTB11, ARL13B, RRAGD, PSEN1, SYNJ1, CNTRL, AFTPH, IQUB, LIN54, ZNF627, FHIP1A, NBPF26, CHD8, HBP1, LEMD3, PPP3CC, RP11-767N6.2, ANKRD17, NOTCH2NLA, ARRDC3,
ZNF44, ZNF155, AKAP9, ZNF433, ZNF473, BTBD1, SEPTIN7P6, TIPARP, RP11-1070B7.3, SCAF8, RRN3, PPP1R12A, PHB1P12, LAMP2, YES1, EAF1, NFYA, KLHL11, MKLN1, RPS6KA3, RBM15, RCOR1, SOCS4, ZNF398, RP11-1070B7.2,
KATNA1, RASAL2, DPY19L2P3, NUFIP2, ADAM20, ZNF782, ZNF146, KDM6A, ZNF609, TMPPE, SMURF1, DDX20, VEZF1, RP4-814D15.1, ZNF292, GPD2, ZNF700, SRPK2, SPAG9, GREB1L, ZNF644, GAPVD1, AGFG1, M6PR, BAZ1B,
ARL5B, SLK, RALGAPA1P1, PTAR1, ZNF442, MORC3, MAGEA12, FERMT2, ZNF887P, KLHDC10, CDK14, HRK, NCR3LG1, REV3L, ZNF17, UHRF2, TET3, CCDC186, CTD-2540L5.9, KBTBD11-OT1, TP53BP1, LMTK2, NUMB, ZFYVE1, MCM7,
MTND4P32, ARL8B, RBM24, CHD1, GNG12, INSYN2A, CFHR3, DDX6, ATP6V1A, PHF8, MEX3C, RSU1P3, FRYL, ZNF324, ZNF300, SLC19A2, SAMD4A, SMG1, LPIN2, ILRUN, SMG1P3, AC006539.3, FAM111B, HECTD2, RPRD1B,
NUP58, ZNF625-ZNF20, HIVEP2, RLF, CELF1, ZNF35, RAB8B, ZNF721, PALS1, CDK2, NUP153, ADAM21, ZNF256, ODC1, CTBP2P8, ZKSCAN8, USP37, CXADR, AC004980.10, IQGAP1, TET1P1, MTPN, CHIC1, PTGS2, RP11-225N10.3,
MAGEA1, AHR, ZMYM4, GPBP1L1, ZNF410, PLCG2, SON, MAGEC2, ZNF680P1, RBL1, PWWP2A, RP11-393I2.2, CCDC83, SUCLA2P2, ARRDC4, CSAG1, FNBP1L, ARK2N, RP11-330M2.4, ZNF484, RPL21P121, WDR49, GPNMB, RP11-272L13.4, USP32,
CLTC, SMCHD1, DYRK3, KCTD7, ZNF460, TET2, MTMR3, NEU1, SKIL, PMS2P3, KPNA6, OSTCP8, FBXO33, KANSL1, LCORL, ZBTB10, LARP1B, HMGB1P14, TAS2R19, RBM27, XKR6, YWHAG, CCNT1, SLC39A14, TOPORS,
NFAT5, RNF114, MAGEA2B, TYRO3P, KPNA4, AMD1, SGPP1, ZNF800, SLC35A2, EIF4EP1, XRCC3, ZNF184, FBXW7, GATAD2B, RAD17P2, AC073091.2, RLIM, DENND4C, TCF20, ELOVL7, IFRD1, AC004980.7, MTND5P26, KRT18P54, RABGEF1,
CPD, VCX3A, RP11-665C16.1, ATP11B, ATG14, SHOX2, DMRTA1, GARRE1, RPL23AP30, MAX, RBBP4, NOTCH2, RP11-173G21.1, ATP8A2P2, MOSPD2, CTD-2561J22.2, PDE12, ARHGAP12, ZNF14, EEF2, CTDSPL2, THAP12P3, MYSM1, CCNT2, REST,
RAPGEF6, KLHL26, RP11-30H9.1, TMEM38B, ATXN1L, EPHA5, RP11-950K24.2, PNP, RP11-959I15.1, MED13, PAGE2, ZHX2, ZNF805, MYH13, HES4, CTD-2522E6.4, TMBIM6, RP11-114M5.1, PREPL, TRRAP, ASH1L, ZNF808, RP11-673E1.3, CTNNB1, XRCC2,
PNRC2, ZNF772, ZBTB34, TPST1, NPAT, PPM1AP1, BRAP, GINM1, ZNF728, PEX13, TWSG1, MAGEA2, ADAM17, KLF10, MTCYBP32, HDGFL1, SOS2, RP11-18B3.2, ATP6V1B2, GPR3, HNRNPK, UBQLN1, MET, RP11-160A9.3, PIK3R4
